HIST1H3E
Homo sapiens, miEAA, miRTarBase mature

microRNAs (28):
hsa-miR-1253 hsa-miR-1290 hsa-miR-3167 hsa-miR-340-3p hsa-miR-34a-5p hsa-miR-371a-5p hsa-miR-371b-5p hsa-miR-372-5p hsa-miR-373-5p hsa-miR-3921 hsa-miR-4251 hsa-miR-4329 hsa-miR-4477b hsa-miR-4653-5p hsa-miR-4698 hsa-miR-5004-3p hsa-miR-5197-3p hsa-miR-5692a hsa-miR-616-5p hsa-miR-6761-5p hsa-miR-6770-5p hsa-miR-6822-3p hsa-miR-6827-3p hsa-miR-760 hsa-miR-7856-5p
hsa-miR-8057 hsa-miR-8063 hsa-miR-876-5p
